GO term: nucleotidase activity
Species: Candida parapsilosis CDC317
Database: Gene Ontology annotations
Description: Catalysis of the reaction: a nucleotide + H2O = a nucleoside + phosphate.
Identifier: GO:0008252
Parent terms: is a phosphatase activity
Aspect: molecular function
Evidence codes: IEA electronic annotation

Genes annotated directly (2):
- PHO100 (Pho100p): enables, IEA
- CPAR2_208420 (uncharacterized protein): enables, IEA
